Organism: Homo sapiens
Source: miEAA, miRPathDB GO Cellular component mature

microRNAs (3):
- hsa-miR-5590-5p
- hsa-miR-205-5p
- hsa-miR-30a-5p

microRNA set: lysosome
